# zymogen binding

Organism: Mus musculus
Source: Gene Ontology annotations
Aspect: molecular function
Evidence codes: IBA biological aspect of ancestor; IDA direct assay

Binding to a zymogen, an enzymatically inactive precursor of an enzyme that is often convertible to an active enzyme by proteolysis.

Genes annotated directly (3):
- Csn1s2a (casein alpha s2-like A): enables, IBA
- Dmbt1 (deleted in malignant brain tumors 1): enables, IDA PMID:15292166
- Csn1s2b (casein alpha s2-like B): enables, IBA

Identifier: GO:0035375
Parent terms: is a enzyme binding
